# positive regulation of keratinocyte proliferation

Organism: Gallus gallus
Source: Gene Ontology annotations
Aspect: biological process
Evidence codes: IEA electronic annotation

Any process that increases the rate, frequency or extent of keratinocyte proliferation. Keratinocyte proliferation is the multiplication or reproduction of keratinocytes, resulting in the expansion of a cell population.

Genes annotated directly: involved in, IEA (5):
EXTL3, FGF10, NOTCH2, STXBP4, YAP1

Identifier: GO:0010838
Parent terms: is a regulation of keratinocyte proliferation; is a positive regulation of epithelial cell proliferation
Regulates: positively regulates keratinocyte proliferation
